Organism: Homo sapiens
Source: Enrichr library PFOCR Pathways 2023
Set type: genes read from a pathway figure of a published paper
Resource: https://pfocr.wikipathways.org/

Genes (78):
AGT, AHSG, APOA2, APOH, C1S, C1S1, C1S2, C5, C9, CEBPB, CFB, CHUK, ECSIT, FGA, FGG, FN1, GRB2, HP, HPX, HRAS, HRG, IKBKG, IRAK1, ITIH2, ITIH3,
JUN, KRAS, LBP, MAP2K1, MAP2K6, MAP3K1, MAP3K5, MAP3K7, MAPK1, MAPK10, MAPK13, MAPK14, MAPK3, MYD88, NFKB1, NFKB2, NFKBIB, NFKBIE, NRAS, ORM1, ORM2, PTPN11, RBP1, RBP2, REL,
RELA, RELB, RIPK1, SAA2, SHC2, SHC3, SHC4, SOCS2, SOCS3, SOCS4, SOCS7, SOD2, SOS1, SOS2, STAT3, TAB1, TCF4, TCN1, TNF, TNFRSF13B, TNFRSF13C, TNFRSF17, TNFRSF18, TNFRSF19, TNFRSF8,
TNIK, TRADD, TRAF2

Gene set: PMC3294426 F3a
Study: PMC3294426
